Organism: Homo sapiens
Source: miEAA, miRTarBase mature

microRNAs (9):
hsa-miR-4643, hsa-miR-466, hsa-miR-4768-5p, hsa-miR-4789-3p, hsa-miR-595, hsa-miR-6833-3p, hsa-miR-6845-3p, hsa-miR-6873-3p, hsa-miR-942-5p

microRNA set: ZNF343
